Th17 cell, lymph node
Homo sapiens, Human Reference Atlas ASCT+B tables

Located in: Interfollicular Cortex; Paracortical Cord
Organ: lymph node
References: Kunicki MA, Amaya Hernandez LC, Davis KL, Bacchetta R, Roncarolo MG. Identity and Diversity of Human Peripheral Th and T Regulatory Cells Defined by Single-Cell Mass Cytometry. J Immunol. 2018 Jan 1;2001:336-346. https://doi.org/10.4049/jimmunol.1701025. Epub 2017 Nov 27. PMID: 29180490.; https://doi.org/10.4049/jimmunol.1701025

Gene markers (4):
- CCR6 (C-C motif chemokine receptor 6)
- CD3D (CD3 delta subunit of T-cell receptor complex)
- ID2 (inhibitor of DNA binding 2)
- IL7R (interleukin 7 receptor)

Protein markers (6):
- CCR6+
- CD161+
- CD3+
- CD4+
- CD8-
- RORC2+
